Gene list: Prominosome
Species: Homo sapiens
Database: Harmonizome dataset COMPARTMENTS Curated Protein Localization Evidence Scores 2025
Description: An extracellular membrane-bounded vesicle that contains prominin proteins (in mouse Prom1/CD33 or Prom2) and are found in body fluids including ventricular fluid, saliva, urine and seminal fluid. In the ventricular fluid of the developing mouse brain two major classes of these particles have been observed (P2 particles of 500-1000 nm and P4 particles of 50-80 nm) which likely originate from microvilli, primary cilia and/or the midbody of neuroepithelial cells. The physiological role is not known. (Gene Ontology, GO_0071914)
Link: http://amigo.geneontology.org/amigo/term/GO:0071914
Set type: cellular component
Association: protein-cellular component associations by integrating evidence from manual literature curation
Measurement: association by literature curation

Genes (2):
- PROM2 (prominin 2)
- PROM1 (prominin 1)
